phospholipid-hydroperoxide glutathione peroxidase activity
Rattus norvegicus, Gene Ontology annotations

Catalysis of the reaction: a hydroperoxy polyunsaturated fatty acid + 2 glutathione = a hydroxy polyunsaturated fatty acid + glutathione disulfide + H2O.

Identifier: GO:0047066
Parent terms: is a peroxidase activity
Aspect: molecular function
Evidence codes: EXP inferred from experiment; IBA biological aspect of ancestor; IDA direct assay; IEA electronic annotation; ISO sequence orthology; ISS sequence or structural similarity

Genes annotated directly (6):
- Gpx2 (glutathione peroxidase 2): enables, IEA; ISS; ISO
- Gsta2 (glutathione S-transferase alpha 2): enables, ISS; IEA
- Gsta5 (glutathione S-transferase alpha 5): enables, ISS
- Cp (ceruloplasmin): enables, ISS; ISO
- Gpx1 (glutathione peroxidase 1): enables, IEA; ISS; ISO
- Gpx4 (glutathione peroxidase 4): enables, EXP PMID:1556123; IDA PMID:8749327; IEA; IBA; 1 more
